# osteogenesis imperfecta type 13

Organism: Homo sapiens
Source: Rat Genome Database disease ontology annotations
Evidence codes: IAGP association of genotype and phenotype

An osteogenesis imperfecta that has material basis in mutation in the BMP1 gene on chromosome 8p21.

Genes annotated directly (1):
- BMP1 (bone morphogenetic protein 1): IAGP from ClinVar; IAGP from OMIM; IAGP from ClinVar PMID:17576681; 3 more

Identifier: DOID:0110342
Synonyms: BMP1-related condition; OI13; OI, type XIII; osteogenesis imperfecta type XIII
Parent terms: is a autosomal recessive disease; is a osteogenesis imperfecta
